Gene set: HCC1187
Species: Homo sapiens
Database: Harmonizome dataset COSMIC Cell Line Gene Mutation Profiles
Description: disease: primary ductal carcinoma (Cell Line Ontology, CLO_0003632)
Set type: cell line
Association: gene-cell line associations by mutation of gene in cell line
Measurement: gene mutation by data aggregation

Genes (149):
ABCB8 ADRA1A AGBL5 AMPD2 ANKRD26 APOC4 ARHGEF4 ATG4B AVPI1 B3GALT4 BAP1 BTK CAMTA1 CAPS2 CCNY CD2 CEP295 CEP85L CLCNKB CNTNAP2 CNTROB COL4A1 COLGALT2 CTIF CTNNA1
CYB5R4 CYP2D6 CYP4A22 DCAF5 DDX18 DDX43 DIP2C DLG2 DNAAF3 DNAJC24 EEF1D ELMOD1 ELP2 EPHX1 FAM170B FCRL3 FHOD3 FLNC FRMPD1 FSCB GABRA1 GMPR GOLIM4 GPNMB GPR15
HCAR1 HPSE2 HSD17B8 HUWE1 HYDIN IMMP2L INHBE IPO7 ITGB2 ITIH6 KCNT2 KIF26B KLHDC8A LHCGR LINGO1 LLGL1 LONRF1 LY6G6F MAP2K5 MIOX MLXIP MTHFD2L MUC6 MYBPC2 MYH9
NFKBIA NFX1 NOS2 NUP98 OC90 OR10J1 OR1S1 OR4D9 PAFAH2 PCDH11X PCDHB15 PDCD6 PDPR PEBP4 PGA4 PGA5 PHACTR4 PLA2G4A PLCB1 PLS3 PLVAP PLXNB2 PPP1R12A PRKAA2 PTPRJ
RASL10B REPS1 RGS9 RPS4X RRP9 RTP1 SATL1 SCN3A SHISA3 SKIC2 SLC2A13 SLC39A13 SLC4A3 SMAD9 SMG1 SORCS1 SPEN SPTA1 STAM SULT6B1 SYNE2 TAF3 TAS2R13 TBXAS1 THSD7B
TMEM161A TNFRSF11A TP53 TRIM11 TRIM47 TSHZ1 UBR4 UGT1A1 UGT1A10 UGT1A3 UGT1A4 UGT1A5 UGT1A6 UGT1A7 UGT1A8 UGT1A9 WARS1 WDR17 WDR64 ZNF229 ZNF676 ZNF808 ZNHIT2 ZXDA
